Organism: Escherichia coli K-12
Source: Gene Ontology annotations
Aspect: cellular component
Evidence codes: IBA biological aspect of ancestor; IEA electronic annotation

Genes annotated directly (1):
- rpsD: part of, IEA; IBA

Genes annotated directly: part of, IEA (6):
rpsB rpsE rpsG rpsI rpsL rpsS

Genes annotated directly: part of, IBA (4):
- rpsT
- rpsJ
- rpsM
- rpsP

Further genes annotated to more specific terms (11):
- rpsC
- rpsH
- rpsK
- rpsU
- rpsO
- rpsA
- rpsR
- rpsQ
- raiA (ribosome-associated inhibitor A)
- rpsF
- rpsN

GO term: small ribosomal subunit
The smaller of the two subunits of a ribosome.
Identifier: GO:0015935
Synonyms: ribosomal small subunit
Parent terms: is a ribosomal subunit
Child terms with annotated genes: cytosolic small ribosomal subunit (22)
